# selective pituitary thyroid hormone resistance

Organism: Homo sapiens
Source: Rat Genome Database disease ontology annotations
Evidence codes: EXP inferred from experiment; IAGP association of genotype and phenotype

A hyperthyroidism characterized by mild to moderate hyperthyroidism, impaired pituitary response to thyroid hormone, elevated levels of thyroid hormone, and association with thyrotoxic features that has material basis in heterozygous mutation in the THRB gene on chromosome 3p24.2.

Genes annotated directly (1):
- THRB (thyroid hormone receptor beta): EXP from CTD; IAGP from ClinVar; IAGP from OMIM; 2 more

Identifier: DOID:0111374
Synonyms: familial hyperthyroidism due to inappropriate thyrotropin secretion; pituitary resistance to thyroid hormone; PRTH; selective pituitary resistance to thyroid hormone
Parent terms: is a autosomal dominant disease; is a hyperthyroidism
